actin cortical patch organization
Candida parapsilosis CDC317, Gene Ontology annotations

A process that is carried out at the cellular level and results in the assembly, arrangement of constituent parts, or disassembly of an actin cortical patch, a discrete actin-containing structure found at the plasma membrane in cells, at sites of endocytosis.

Identifier: GO:0044396
Synonyms: actin cortical patch organisation
Parent terms: is a cellular component organization; part of cortical actin cytoskeleton organization
Child terms with annotated genes: actin cortical patch assembly (2)
Aspect: biological process
Evidence codes: IEA electronic annotation

Genes annotated directly: acts upstream of or within, IEA (5):
CPAR2_400520, CPAR2_803250, PFY1, SAC6, TPM2

Further genes annotated to more specific terms (2):
MYO5, WAL1
